abnormal basophil physiology
Mus musculus, Mouse Genome Informatics, Mammalian Phenotype annotations of single-gene genotypes

any functional anomaly of the leukocyte that contains granules that stain with basic dyes

Identifier: MP:0002464
Synonyms: basophil dysfunction
Parent terms: is a abnormal granulocyte physiology

Genes whose perturbation gives this phenotype (2):
- Il2rg (interleukin 2 receptor, gamma chain): Il2rg<tm1Wjl>/Y PMID:7697543
- Enpp3 (ectonucleotide pyrophosphatase/phosphodiesterase 3): Enpp3<tm1Ktak>/Enpp3<tm1Ktak> PMID:25692702
